# abnormal egg cylinder morphology

Organism: Mus musculus
Source: Mouse Genome Informatics, Mammalian Phenotype annotations of single-gene genotypes

any structural anomaly in the transient cup-like structure of the epiblast that consists of a single layer of embryonic cells

Genes whose perturbation gives this phenotype (24):
- Apc (APC, WNT signaling pathway regulator): Apc<tm2Mmt>/Apc<tm3Mmt> PMID:12645927; Apc<Min>/Apc<Min> PMID:7496034
- Arfrp1 (ARF related protein 1): Arfrp1<tm1Asch>/Arfrp1<tm1Asch> PMID:11839814
- Borcs6 (BLOC-1 related complex subunit 6): Borcs6<tm1.1(KOMP)Vlcg>/Borcs6<tm1.1(KOMP)Vlcg>
- Bptf (bromodomain PHD finger transcription factor): Bptf<Gt(A012C04)Wrst>/Bptf<Gt(A012C04)Wrst> PMID:18794365
- Brca1 (breast cancer 1, early onset): Brca1<tm1Arge>/Brca1<tm1Arge> PMID:9171368
- Cops5 (COP9 signalosome subunit 5): Cops5<tm1Fxc>/Cops5<tm1Fxc> PMID:20802511
- Dab2 (disabled 2, mitogen-responsive phosphoprotein): Dab2<tm1Xxx>/Dab2<tm1Xxx> PMID:12413896
- Eomes (eomesodermin): Eomes<tm1Apr>/Eomes<tm1Apr> PMID:10716450
- Fgfr1 (fibroblast growth factor receptor 1): Fgfr1<tm1Led>/Fgfr1<tm1Led> PMID:8001823
- Fgfr2 (fibroblast growth factor receptor 2): Fgfr2<tm1Lni>/Fgfr2<tm1Lni> PMID:9560232
- Fktn (fukutin): Fktn<tm1Ttd>/Fktn<tm1Ttd> PMID:15837576
- Flcn (folliculin): Flcn<Gt(RRX115)Byg>/Flcn<Gt(RRX115)Byg> PMID:21258407
- Hhex (hematopoietically expressed homeobox): Hhex<tm1.1Tmj>/Hhex<+> PMID:21445260
- Htt (huntingtin): Htt<tm1Szi>/Htt<tm1Szi> PMID:7550343
- l11Jus3: l11Jus3/l11Jus3 PMID:16466971
- l11Jus42: l11Jus42/l11Jus42 PMID:16466971
- Lhx1 (LIM homeobox protein 1): Lhx1<tm1Bhr>/Lhx1<tm1Bhr> PMID:7700351
- Lims1 (LIM and senescent cell antigen-like domains 1): Lims1<tm1.2Chen>/Lims1<tm1.2Chen> PMID:15798193
- Mettl3 (methyltransferase 3, N6-adenosine-methyltransferase complex catalytic subunit): Mettl3<tm1Jhha>/Mettl3<tm1Jhha> PMID:25569111
- Nsd1 (nuclear receptor-binding SET-domain protein 1): Nsd1<tm1.1Pcn>/Nsd1<tm1.1Pcn> PMID:12805229
- Prmt1 (protein arginine N-methyltransferase 1): Prmt1<Gt(U3BetaGeo)7.4.2Rul>/Prmt1<Gt(U3BetaGeo)7.4.2Rul> PMID:10848611
- Smad2 (SMAD family member 2): Smad2<tm1Cxd>/Smad2<tm1Cxd> PMID:9689088
- Vps41 (VPS41 HOPS complex subunit): Vps41<tm1.1Ywd>/Vps41<tm1.1Ywd> PMID:22698281
- Zic3 (zinc finger protein of the cerebellum 3): Zic3<Ka>/Y PMID:23471918

Further genes annotated to more specific terms (75):
l4Jus9, Tomm70a, l11Jus11, Mtpap, Efl1, Sdhaf2, Skic3, Ccdc93, Wdr25, Hars2, Sepsecs, Eipr1, Actr8, Kdm1a, Ylpm1, Ska2, Fastkd5, Acvr1b, Ndufa11, Tpk1, Rack1, Smad4, Mrpl44, Rbbp8, Mrpl41,
Mars2, Washc4, Dmbt1, Nup54, Ndufa9, Pkm, Ext2, Fgf4, Med28, Yy1, Dolk, Sall4, Hlcs, Glrx3, Uqcr10, Bcs1l, Paxip1, Pold3, Clpx, Ncapg2, B4gat1, Cenpo, Mtx2, Smarcc1, Timm22,
Sox2, 2310011J03Rik, Mrpl3, Rps27, Ramac, Ipo11, Cops2, Bmpr2, Mrps18c, Ddx59, Exosc1, Ccdc59, Mob4, Taf13, Nle1, Ndufs8, Tsix, Dsp, Supv3l1, Snrnp40, Rab11a, Ap2s1, Mrpl22, l11Jus2, Isca1

Identifier: MP:0003085
Parent terms: is a abnormal embryonic tissue morphology
Child terms with annotated genes: absent egg cylinders (22); abnormal egg cylinder size (61)
